Gene set: Eukaryotic Translation Termination
Organism: Homo sapiens
Source: Harmonizome dataset Reactome Pathways
Set type: pathway
Association: protein-pathway associations from curated pathways
Measurement: association by literature curation
Link: http://www.reactome.org/PathwayBrowser/#/R-HSA-72764

Genes (84):
- RPLP2 (ribosomal protein lateral stalk subunit P2)
- RPS27 (ribosomal protein S27)
- FAU (FAU ubiquitin like and ribosomal protein S30 fusion)
- RPL3L (ribosomal protein L3 like)
- RPL28 (ribosomal protein L28)
- RPL6 (ribosomal protein L6)
- RPL18 (ribosomal protein L18)
- RPL12 (ribosomal protein L12)
- RPS4X (ribosomal protein S4 X-linked)
- RPL10A (ribosomal protein L10a)
- RPL32 (ribosomal protein L32)
- RPL35A (ribosomal protein L35a)
- RPS11 (ribosomal protein S11)
- RPL27A (ribosomal protein L27a)
- RPS18 (ribosomal protein S18)
- RPL34 (ribosomal protein L34)
- RPS24 (ribosomal protein S24)
- RPS8 (ribosomal protein S8)
- RPS26 (ribosomal protein S26)
- RPL36 (ribosomal protein L36)
- RPL17 (ribosomal protein L17)
- RPL10 (ribosomal protein L10)
- RPL7A (ribosomal protein L7a)
- RPL37 (ribosomal protein L37)
- RPS27A (ribosomal protein S27a)
- RPLP1 (ribosomal protein lateral stalk subunit P1)
- RPL29 (ribosomal protein L29)
- RPL27 (ribosomal protein L27)
- RPL35 (ribosomal protein L35)
- RPL18A (ribosomal protein L18a)
- RPS9 (ribosomal protein S9)
- RPS20 (ribosomal protein S20)
- RPS7 (ribosomal protein S7)
- RPS16 (ribosomal protein S16)
- RPS13 (ribosomal protein S13)
- RPL9 (ribosomal protein L9)
- RPL11 (ribosomal protein L11)
- RPS15 (ribosomal protein S15)
- RPS14 (ribosomal protein S14)
- RPL23A (ribosomal protein L23a)
- RPL21 (ribosomal protein L21)
- RPL15 (ribosomal protein L15)
- RPS17 (ribosomal protein S17)
- UBA52 (ubiquitin A-52 residue ribosomal protein fusion product 1)
- RPL13 (ribosomal protein L13)
- RPL7 (ribosomal protein L7)
- RPL36A (ribosomal protein L36a)
- RPS19 (ribosomal protein S19)
- RPL26L1 (ribosomal protein L26 like 1)
- RPL5 (ribosomal protein L5)
- RPS4Y1 (ribosomal protein S4 Y-linked 1)
- RPS28 (ribosomal protein S28)
- RPL39 (ribosomal protein L39)
- RPL13A (ribosomal protein L13a)
- RPL24 (ribosomal protein L24)
- RPS6 (ribosomal protein S6)
- RPL41 (ribosomal protein L41)
- RPS23 (ribosomal protein S23)
- RPL8 (ribosomal protein L8)
- RPL3 (ribosomal protein L3)
- RPSA (ribosomal protein SA)
- RPL30 (ribosomal protein L30)
- RPS10 (ribosomal protein S10)
- RPS15A (ribosomal protein S15a)
- RPL38 (ribosomal protein L38)
- GSPT2 (G1 to S phase transition 2)
- RPS12 (ribosomal protein S12)
- RPS25 (ribosomal protein S25)
- RPS5 (ribosomal protein S5)
- RPL19 (ribosomal protein L19)
- RPL4 (ribosomal protein L4)
- RPS29 (ribosomal protein S29)
- RPS21 (ribosomal protein S21)
- RPL22 (ribosomal protein L22)
- RPL37A (ribosomal protein L37a)
- ETF1 (eukaryotic translation termination factor 1)
- RPLP0 (ribosomal protein lateral stalk subunit P0)
- RPS2 (ribosomal protein S2)
- RPL31 (ribosomal protein L31)
- RPS3A (ribosomal protein S3A)
- RPL23 (ribosomal protein L23)
- RPS3 (ribosomal protein S3)
- RPL26 (ribosomal protein L26)
- RPL14 (ribosomal protein L14)
